Organism: Caenorhabditis elegans
Source: WormBase anatomy annotations

Genes expressed here (4):
- egl-18 (Putative transcription factor egl-18): WBPaper00004833
- elt-6 (Transcription factor elt-6): WBPaper00004833
- hcp-3 (Histone H3-like centromeric protein hcp-3): uncertain, WBPaper00005281
- ten-1 (EGF-like domain-containing protein;Teneurin-1;Tox-GHH domain-containing protein): WBPaper00025239

Structure: ABpraaaappa
embryonic cell
Identifier: WBbt:0006012
Parent terms: is a apoptotic cell; is a embryonic cell
